# positive regulation of activated T cell proliferation (GO:0042104)

Organism: Homo sapiens
Source: miEAA, GO Annotations mature

microRNAs (2):
- hsa-miR-21-5p
- hsa-miR-30b-5p
